GO term: SWI/SNF complex
Species: Candida tropicalis MYA-3404
Database: Gene Ontology annotations
Description: A SWI/SNF-type complex that contains 8 to 14 proteins, including both conserved (core) and nonconserved components; contains the ATPase product of the yeast SNF2 or mammalian SMARCA4/BAF190A/BRG1 gene, or an ortholog thereof.
Identifier: GO:0016514
Synonyms: SWI-SNF complex
Parent terms: is a SWI/SNF superfamily-type complex
Aspect: cellular component
Evidence codes: IEA electronic annotation

Genes annotated directly (3):
- CTRG_01442 (uncharacterized protein): part of, IEA
- SNF2 (SWI/SNF catalytic subunit): part of, IEA
- SWI1 (Swi1p): part of, IEA
